PMC2394752__F4
Homo sapiens, Harmonizome dataset PFOCR Pathway Figure Associations 2023

Contextual organization of the NFKB positive modulators (Pathway Figure Optical Character Recognition, )

Study: PMC2394752
Link: https://pfocr.wikipathways.org/figures/PMC2394752__F4.html
Set type: pathway

Genes (78):
ACADVL ADAR ATP2A2 B3GALT4 BIRC2 C10orf88 CAMK2D CCL22 CCNL2 CD40 CLDN12 CYBB DUT EGR2 FADD FGD3 GDA GJB6 GNA15 GPD1 GPR108 HSBP1 IKBKB IKBKG KCNIP4
KLHL12 LTA MAP3K14 MAP3K7 MASTL MBD2 MLX NET1 NFKB1 NUTF2 OPHN1 PAK4 PHYH PLEK2 PLEKHB1 PLEKHF1 PLK2 PPOX PYCARD RAN RBM6 RELA RELB RRAS SLC19A2
SLC22A7 SLC7A10 SNX16 SNX17 SSBP2 ST13 TAB2 TIRAP TLR2 TM7SF2 TNF TNFRSF10A TNFRSF10B TNFRSF11A TNFRSF12A TNFRSF1A TNFRSF1B TNFRSF25 TNFSF10 TRA TRAF2 TRAPPC1 TRIM22 TROAP TULP3
TYRO3 VPS52 ZNF443
